# MP_ABNORMAL_INTESTINAL_ABSORPTION

Organism: Mus musculus
Source: MSigDB 2026.2.Mm, Mammalian Phenotype Ontology

any anomaly in the quantity or rate of any nutrient taken up from the contents of the intestine

Members (56):
Fgfr2 Slc15a1 Treh Fcer2a Slc19a3 Cyp2c70 Slc34a3 C3 Krt8 Sar1b Vdr Cd36 Akp3 Soat2 Hsd17b4 Abcb4 Pla2g1b Cyp8b1 Slc23a1 Npc1l1 Cel Phex Slc43a2 Abca1 2010003K11Rik
Muc1 Gcnt3 Rab8a Cyp2a12 Hsd3b7 Muc2 Pitpna Cckar Sgk3 Nr0b2 Egfr Slc30a7 Tfrc Cyp7a1 Mrap2 Plagl2 Lima1 Mlxipl Tmprss6 Slc10a2 Mogat2 Pnlip Pex1 Cyp27a1 Tm6sf2
Clock Pnliprp2 Drd2 Slc2a8 Rbp2 Slc44a4

Exact source: MP:0001666
